Organism: Mus musculus
Source: Gene Ontology annotations
Aspect: biological process
Evidence codes: IBA biological aspect of ancestor; IDA direct assay; IEA electronic annotation; IMP mutant phenotype; ISO sequence orthology; ISS sequence or structural similarity

Genes annotated directly (7):
- Il2rg (interleukin 2 receptor, gamma chain): acts upstream of or within, ISO
- Il4 (interleukin 4): acts upstream of or within, ISO | involved in, IDA PMID:7749983; IBA; ISO
- Il4ra (interleukin 4 receptor, alpha): involved in, IBA; IEA; ISO
- Jak1 (Janus kinase 1): acts upstream of or within, ISO | involved in, ISO
- Jak3 (Janus kinase 3): acts upstream of or within, ISO | involved in, ISO
- Stat5a (signal transducer and activator of transcription 5A): involved in, IEA; ISO
- Stat6 (signal transducer and activator of transcription 6): involved in, IMP PMID:17210636; ISS; IEA; ISO

GO term: interleukin-4-mediated signaling pathway
The series of molecular signals initiated by interleukin-4 binding to its receptor on the surface of a target cell, and ending with the regulation of a downstream cellular process, e.g. transcription.
Identifier: GO:0035771
Synonyms: IL-4-mediated signaling pathway; interleukin-4-mediated signalling pathway
Parent terms: is a cytokine-mediated signaling pathway; part of cellular response to interleukin-4
